Organism: Homo sapiens
Source: Enrichr library Rare Diseases AutoRIF ARCHS4 Predictions
Set type: genes associated with a disease
Resource: https://amp.pharm.mssm.edu/geneshot/

Genes (200):
A1BG A1CF A2M ABCB11 ABCB4 ABCC2 ABCC6 ABCG5 ABCG8 ACOT12 ACOX2 ACSM2A ACSM2B ACSM5 ADH1A ADH1B ADH1C ADH4 ADH6 AFM AGT AGXT AGXT2 AHSG AKR1C4
ALB ALDH4A1 AMBP AMDHD1 ANG ANGPTL3 AOX1 APCS APOA5 APOC1 APOC2 APOC3 APOC4-APOC2 APOF APOH ARG1 ASGR1 ASGR2 ASL ATRN BAAT BHMT2 C1R C1RL C1S
C2 C2orf72 C3P1 C4A C4B C4BPA C4B_2 C5 C6 C8A C8B CFB CFH CFHR1 CFHR2 CFHR3 CFHR4 CFHR5 CFI CP CPB2 CPN1 CYP2A6 CYP2B6 CYP2C19
CYP2C8 CYP2C9 CYP2D6 CYP2E1 CYP4A11 CYP4A22 CYP4F2 CYP8B1 DPYS EPHX1 F11 F12 F13B F2 F5 F7 F9 FCN2 FCN3 FGA FGB FGG FGL1 FMO3 FMO5
FTCD G6PC1 GCKR GJB1 GLUD1 GLYAT GLYCTK GNMT GYS2 H6PD HAO1 HAO2 HDC HGD HGFAC HP HPD HPN HPR HPX HRG HSD17B6 INHBC ITIH1 ITIH2
ITIH3 ITIH4 KNG1 LPA LRG1 LRP1 MASP2 MAT1A MBL2 MLXIPL MST1 MST1P2 MTND4P20 NAT2 NR1H4 NR1I2 OIT3 ORM1 ORM2 OTC PAH PC PCK1 PGLYRP2 PLG
PLGLB2 PON1 POR PROC PRODH2 RP11-35N6.6 RP4-608O15.3 RP5-966M1.6 RRBP1 SAA2-SAA4 SAA4 SARDH SDS SEC16B SERPINA1 SERPINA11 SERPINA3 SERPINA4 SERPINA7 SERPINC1 SERPIND1 SERPINF2 SLC13A5 SLC17A2 SLC22A1
SLC22A10 SLC22A7 SLC25A47 SLC27A2 SLC2A2 SLC38A3 SLC39A14 SLCO1B1 SLCO1B3 SLCO2B1 SPTBN1 TAT TDO2 TF TFR2 TMPRSS6 UGT1A1 UGT1A3 UGT1A4 UGT2B10 UGT2B4 UGT2B7 UROC1 VN1R110P VTN

Gene list: Satoyoshi syndrome
